Organism: Homo sapiens
Source: Rat Genome Database Pathway Ontology annotations
Evidence codes: EXP inferred from experiment

Genes annotated directly: EXP from SMPDB (4):
- CYP3A4 (cytochrome P450 family 3 subfamily A member 4)
- CYP3A5 (cytochrome P450 family 3 subfamily A member 5)
- UGT1A9 (UDP glucuronosyltransferase family 1 member A9)
- UGT2B7 (UDP glucuronosyltransferase family 2 member B7)

Pathway: artemether pharmacokinetics pathway
The pathway of processing - absorption, distribution, metabolism or elimination - of artemether. Genetic variations can result in changes in the availability of the drug.
Identifier: PW:0002356
Parent terms: is a artemether drug pathway
